Relations of Homo sapiens TMEM43 in MSigDB transcription factor motif sets, through Pathway Commons

TMEM43 has its expression controlled by ESR1; ESRRA; JUN; MAX; MIF; MYC; NRF1; PPARA; SP1; TFCP2.